# regulation of proton transport

Organism: Homo sapiens
Source: Harmonizome dataset GO Biological Process Annotations 2015
Set type: biological process

Any process that modulates the frequency, rate or extent of proton transport into, out of or within a cell, or between cells, by means of some agent such as a transporter or pore. (Gene Ontology, GO_0010155)

Genes (14):
- NHERF1 (NHERF family PDZ scaffold protein 1)
- DRD4 (dopamine receptor D4)
- CHP1 (calcineurin like EF-hand protein 1)
- IL13 (interleukin 13)
- NOX5 (NADPH oxidase 5)
- ATP4A (ATPase H+/K+ transporting subunit alpha)
- SLC30A5 (solute carrier family 30 member 5)
- TWIST1 (twist family bHLH transcription factor 1)
- PARK7 (Parkinsonism associated deglycase)
- TESC (tescalcin)
- PPIF (peptidylprolyl isomerase F)
- IL4 (interleukin 4)
- ACTN4 (actinin alpha 4)
- DRD3 (dopamine receptor D3)

Link: http://amigo.geneontology.org/amigo/term/GO:0010155
